Organism: Macaca mulatta
Source: Gene Ontology annotations
Aspect: molecular function
Evidence codes: IEA electronic annotation

Genes annotated directly: enables, IEA (4):
TUT7, UAP1, UAP1L1, UGP2

Further genes annotated to more specific terms (4):
- TUT1 (terminal uridylyl transferase 1, U6 snRNA-specific)
- GALT
- IL11RA (interleukin 11 receptor subunit alpha)
- TUT4 (terminal uridylyl transferase 4)

GO term: uridylyltransferase activity
Catalysis of the transfer of an uridylyl group to an acceptor.
Identifier: GO:0070569
Synonyms: uridyl transferase activity; uridyltransferase activity
Parent terms: is a nucleotidyltransferase activity
Child terms with annotated genes: UDP-N-acetylglucosamine diphosphorylase activity (2); UDP-glucose:hexose-1-phosphate uridylyltransferase activity (2); RNA uridylyltransferase activity (3); UTP-monosaccharide-1-phosphate uridylyltransferase activity (1); UDP-N-acetylgalactosamine diphosphorylase activity (1)
